Organism: Homo sapiens
Source: Harmonizome dataset DisGeNET Gene-Disease Associations
Set type: disease
Association: gene-disease associations curated from genetic association studies
Measurement: genetic association by data aggregation from genome-wide association and other genetic association studies

Genes (11):
LSAMP SLC17A5 EPO GH1 CHIT1 CLTA LAMP3 RENBP GNE ATP7A MATN1

Gene list: Sialuria
A lysosomal storage disease characterized by increased sialic acid in the urine. (Human Disease Ontology, DOID_3659)
Link: https://www.disgenet.org/browser/0/1/0/C0342853
